# positive regulation of mitochondrial fusion

Organism: Rattus norvegicus
Source: Gene Ontology annotations
Aspect: biological process
Evidence codes: IEA electronic annotation; IMP mutant phenotype; ISO sequence orthology; ISS sequence or structural similarity

Any process that increases the frequency, rate or extent of merging of two or more mitochondria within a cell to form a single compartment.

Genes annotated directly (8):
- Potec (POTE ankyrin domain family, member C): involved in, IEA
- Msto1 (misato mitochondrial distribution and morphology regulator 1): involved in, IEA; ISO
- Pld6 (phospholipase D family, member 6): acts upstream of or within, ISO
- Opa1 (OPA1, mitochondrial dynamin like GTPase): involved in, IMP PMID:22442078
- Yme1l1 (YME1-like 1 ATPase): involved in, ISS; IEA; ISO
- Mfn1 (mitofusin 1): involved in, IMP PMID:24751540
- Mief1 (mitochondrial elongation factor 1): involved in, ISS; ISO
- Prkn (parkin RBR E3 ubiquitin protein ligase): involved in, ISS; IEA; ISO

Identifier: GO:0010636
Parent terms: is a regulation of mitochondrial fusion; is a positive regulation of organelle organization; is a positive regulation of developmental process
Regulates: positively regulates mitochondrial fusion
